Phenotype: increased prostate gland anterior lobe weight
Species: Mus musculus
Database: Mouse Genome Informatics, Mammalian Phenotype annotations of single-gene genotypes
Description: increase in the average weight of the rodent prostate lobe that appears as a thin tubular structure, attached to the lesser curvature of the paired seminal vesicles
Identifier: MP:0031361
Synonyms: increased anterior prostate lobe weight; increased AP weight; increased CG weight; increased coagulating gland weight
Parent terms: is a abnormal prostate gland weight; is a enlarged prostate gland anterior lobe

Genes whose perturbation gives this phenotype (1):
- Cyp19a1 (cytochrome P450, family 19, subfamily a, polypeptide 1): Cyp19a1<tm1Esi>/Cyp19a1<tm1Esi> PMID:11356695
